# TCX2 binding targets

Organism: Arabidopsis thaliana
Source: Plant Cistrome DAP-seq (O'Malley et al. 2016)
Assay: DAP-seq on native, methylated leaf genomic DNA
Peaks: 6716
Target rule: peak summit from 1,000 bp upstream to 200 bp downstream of the gene start

Genes with a peak near their start (2566):
AT5G04250, LACS8, LARP1a, PCFS4, AT2G16220, AT1G50220, AT1G35510, NUP155, APG7, IBH1, AT5G47300, GTE6, CNGC19, ELF4-L2, AT1G04900, AT5G42960, AT5G14140, AT2G14910, MYB108, AT5G02950, BUBR1, NIP1, AT4G29750, AT3G21755, AGL48,
AT1G34270, AT5G47928, AT3G30380, AT2G13295, AT3G44091, AT3G52565, cPT1, AT5G25425, RSZ22a, AT2G40760, AT4G01210, TRB1, AT2G05632, AT2G04235, LFR, ALA1, MKK3, CYS2, VAMP721, AT5G42235, AT5G39090, PP2A, AT3G21480, POK1, HAF01,
AT1G28090, SPP1, AT5G18700, RING, AT1G64530, AT1G57760, UGT78D2, AT5G35110, EB1a, AT2G16505, ROPGEF7, AT5G42290, IKU2, VEL1, AT3G43740, SMO2-1, DGK5, ALDH2C4, AT3G60650, AT2G04100, AT1G62970, GLC, CB5-B, SRO3, AT2G15830,
AT3G55677, AT5G39365, AT2G14878, AT5G65040, MEE44, AT5G25000, ESB1, SUC5, AT5G14990, AT3G60440, GSTU15, AT5G04270, AT2G20060, ALDH3F1, AT1G74990, AT2G41710, AT1G62790, CHL, AT3G17750, AT5G53900, UMAMIT29, AT4G18150, AT2G46320, AT5G25270, ETT,
TPX1, AT1G02260, cPT8, SYP31, FRS6, AT4G01700, FBL17, AT1G56418, AT1G69900, AT1G51430, TUB7, SUVH7, SUV2, LBD41, SLT1, AT1G14680, AT3G22436, AT1G68570, AT1G79220, AT5G45745, AT1G53070, AT1G35780, AT1G27540, CSLD2, AT1G44094,
AT4G25386, CRK38, AT1G64300, AT3G10815, AT5G40640, AT5G06490, TRX2, CYP86A1, AT1G47485, XTH29, GA20OX5, WES1, AT2G35390, HSP81-3, PSAE-1, RGP1, THI2.2, PLP5, AT4G29520, AT1G38131, BZIP17, LCR73, PARVUS, ROPGEF5, EMB2816,
COBL7, AT3G21690, AT3G13120, CCOAMT, GDPD5, XYP2, AT2G41920, AT4G00610, AT2G32310, ABCG32, AT3G25210, SK1, AT5G66530, APO1, ABCD1, AT3G10180, CYP71B6, AT2G16016, AT4G05620, AT3G51660, NF-YB12, AT3G13310, MIRO1, AT5G60730, AT5G41900,
AT4G14190, ARFB1B, AT1G49150, AT2G26230, AT3G28850, LCR52, AT2G44940, UGT71D1, TET3, AT1G44080, AT1G66630, AT4G25020, Phox4, AT5G52280, UPI, AT5G47700, AT5G59790, AT3G10990, AT4G38380, AT2G23540, AT2G39650, AT3G10120, AT5G30495, AT5G48560, AT5G35510,
AAP2, AT4G11020, RLP53, AT1G19840, AT2G04230, AT5G51300, LAZ5, AT4G06536, AT1G36060, MUB6, AT4G08485, AT5G51740, SAP18, AT2G23230, AT4G10130, ABCG13, AT1G69450, STP4, AT3G13690, PTB1, AT5G59140, AT1G57775, scpl20, CHX15, AT4G38640,
AT5G49700, AT5G51170, AT5G09462, AT3G03070, AT4G10110, AT3G57280, AT4G08530, AT5G33330, AT4G27240, AT1G06450, AT3G52550, TUB3, AT1G24220, AT4G32240, LSU1, AT4G22265, KEA4, AT1G10020, AT5G41130, AT2G30810, AT1G50000, PHV, AT3G11880, HTB9, AT5G13825,
AT1G57777, AT5G66670, ACS9, EXPA23, XRN2, AT1G53290, AT1G35610, RH39, GSTF9, BZO2H3, AT1G50340, AT3G44100, DIS2, AT1G23037, MYB70, AT1G32690, PRA7, RUG3, YSL4, GUS3, OTS2, AT4G31270, AT3G30841, AT3G27090, AT3G53170,
AT3G58760, AT5G37170, GAD3, PBS3, PIT1, AT1G60400, AT4G10520, AT4G19530, OFP17, AT1G13607, AT1G66930, ATPI4K ALPHA, AT5G24206, PGR5-LIKE A, ERF10, AT1G75400, GSTU6, AT1G43900, POLD4, TPS21, AT5G64130, AT3G05545, AT5G52380, AT5G38940, CLT3,
AT2G20110, PP2-B4, EMB2761, NIP4;2, NF-YC7, AT5G37380, AT2G37580, MEE16, AT1G70400, PRP2, AT5G63190, AT1G49790, OST1, AT2G43890, AT3G45850, ABCG25, AT1G78250, AT2G23020, AT1G67340, RVE1, AIL6, RPN1B, AT4G05460, EMB2795, AT2G44210,
AT4G11930, ty2, AT5G10730, AT2G28330, ARF13, AT5G19870, ORP1D, PAF1, AT4G32860, AT1G52430, AT2G10020, AT5G34883, AT4G09810, MLO14, AT2G18090, AT1G33840, MCCA, LecRK-I.9, AT1G24577, AT2G33780, AT5G44400, AT5G35830, AT3G15140, ROPGEF3, AT2G07180,
CIPK22, G4, EXO, AT2G36792, AT3G45690, AT1G21160, AT2G05590, AT4G30410, CSTF77, SPO11-2, AT3G26445, AT2G22200, AT1G22420, AT3G29255, AT3G55720, HAP13, AT5G18710, AT4G04077, MT3, AT1G10780, NRT2.7, AT4G24950, AT5G44550, AT4G39830, AT1G11660,
AT3G43180, CSY2, DHNAT2, AT4G16165, AT5G34905, AT2G26730, TCP16, ALDH12A1, MEE31, VGDH1, DL1E, DAYSLEEPER, AT5G41110, AT1G75060, AT3G24614, AT3G63006, AT5G27490, AT5G43420, AT1G60545, AT1G72510, AT2G28780, AT5G22890, PP2AA3, GATA29, RIK,
TSBtype2, AT1G12330, CPL3, SDS, AT2G16860, ABCG14, AT1G76660, AT3G20790, RBP-DR1, AT4G29310, AT1G61105, AT3G46680, AT4G11940, AT1G61470, bZIP19, AT2G05910, PLC9, GAE4, AT5G66658, AT1G60525, MYB84, AT3G05935, AT3G22440, FEI2, AT2G36780,
RLP48, AT2G27505, ESL1, AT2G10931, AT4G22740, AT1G26220, KINESIN-13A, AT3G46140, CRK36, ECT10, AT1G77405, AT4G08690, AT5G16990, AT1G12010, AT2G18220, AT5G40750, AT4G12900, AT1G51055, GRP14, AT2G34590, AT5G40155, AT5G37520, MIR830, AT2G07215, GA20OX1,
TAF5, ACI1, AT1G27750, AT3G43240, SBT5.4, ACS, AT2G38890, EMB3111, AT4G25692, ATS1, PIA1, AT5G62800, PPH, AT1G29010, AT5G19420, AT5G60720, TUB4, OPT8, AT5G59540, QUA1, AT1G17255, AT5G28823, AT4G33420, GATA27, AT5G46320,
AT5G25010, AT1G34640, AO1, AT3G05000, AT5G64250, AT5G15190, AT4G00955, ATM1, AT4G15140, PUR7, AT3G22275, AT3G16940, AT1G26761, MCM9, NANA, SYN2, AT1G36622, AT2G35410, AT1G09480, TPPD, XGD1, ST2B, AT3G04732, AT1G21810, PLDALPHA3,
XTH30, AT3G25190, AT3G04854, PS1, SUC2, AT4G20480, AT1G67328, AT5G42310, AT3G26890, CBP20, OTP51, AT4G04957, AT1G77960, AT3G23060, CER4, MBD3, AT1G76955, AT5G47290, AT5G36260, CDR1, AT4G28405, AT2G40520, AT4G21820, LYM2, AT3G26240,
AT1G24485, AT3G24615, AT4G02550, HTB2, Lhca5, AT1G55380, AUD1, AT5G44450, AT4G09770, AT3G50580, AT5G48590, AT2G24290, AT5G67265, AT5G13810, AT2G28401, EME1B, AT3G58670, PLDGAMMA1, GAPC1, AT2G18140, AT1G45010, AT3G17265, AT3G45620, UGT75B2, AT3G43833,
AT4G34500, AT2G36770, SCPL43, CLE13, MUR3, LCR43, AT2G24693, MPK14, DRP5A, AT3G50020, AT1G48490, AT5G60805, AT1G14890, SEC3B, AT5G53020, AT5G18140, AT3G13660, RBL7, ESR1, IPT8, AT1G74010, AT5G09461, AT3G52561, ARD4, AT3G57200,
AT4G32020, AT1G02870, AT1G26921, AT5G37150, ATSPO11-1, MDAR1, AT3G02290, EDA1, RPN12b, AT3G51070, AGP12, DER2.1, AT5G42405, TRM10, UMAMIT27, LSM3B, AT2G25520, UVR8, AT4G09775, AT5G54340, AT5G44572, AT2G18840, BZIP9, AT5G38540, AT2G16030,
AT2G21520, MIR165a, PR1, AT2G17500, NRT2.2, AT1G20940, AT1G49952, AT3G07670, AT5G25290, AT5G49400, AT3G43470, AT3G56880, AT2G32487, AT1G62085, AT1G65845, AT3G43840, AT4G27020, AT1G15620, AT1G76480, CIPK18, AT2G01330, AT1G50040, TPS5, AT3G20150, AT5G61660,
AT3G62810, AT5G15670, EMB2768, AT3G42860, AT2G30100, AT5G52390, AT5G44530, GPT2, MYB51, AT5G21100, AT5G44250, AT5G43000, AT1G75150, ASA2, GL2, M17, AT5G40030, ANL2, SAP5, AT5G44345, NFU2, AT1G80450, AT3G47530, TCP5, CML11,
MIR169k, AT2G30720, AT2G46380, AT3G52800, AT2G37880, CYP5, BGAL7, MYB1, AT5G22540, AT4G24630, AT1G50720, NF-YC5, AT1G78480, AT3G42770, MSL9, CPN60A, AT1G10690, ERF11, AT4G35370, AT5G17580, AT1G54680, AT1G60410, AT5G35605, PI-4KBETA2, BR6OX2,
CYP86A8, AT1G58242, AT5G28690, AT2G23900, AT5G47260, AT5G64850, PBP1, AT3G05975, IP5PI, AT2G01990, AT1G16515, AT3G26250, ABCG8, AT3G02880, ANT1, GRF3, PRA1.F4, AT1G03210, AT4G19500, AT1G61667, AT5G44600, CUE1, EXO70D1, AT3G19230, AT3G13010,
AT4G30100, ORP2A, AT4G12917, AT5G66440, AT3G06895, XTH24, RLP45, AT4G39820, ICK6, AT2G35615, AT2G16586, AT5G53905, AT3G63460, AT5G52545, AT1G68360, AT3G08947, AT5G51812, AT5G09975, AT3G49210, AT1G71360, AT2G25740, AT1G73020, OLEO2, AT1G20360, MEKK1,
NUDT11, AT3G03272, AT3G19630, AT2G32040, CLH2, AT1G02610, AT1G35170, AT5G60800, AT3G58090, PK1B, AT3G05260, RING1A, AT2G42770, AT5G38212, RALFL20, ASL1, AT1G31540, AT3G45800, AT2G39540, J11, AT2G23960, AT5G39460, AT4G02110, MDHAR, AT1G69790,
AT5G26760, sks5, CASP1, AT2G17410, AT1G11880, DXR, AT4G04402, AT5G61180, AT1G59570, MRLK, AT5G51400, AT3G48790, AT3G09505, AT3G21120, AT3G15720, ATM, CYP82C3, AT1G50350, IWS2, AT2G42420, AT5G63220, PLA2A, GSL8, AT3G28550, AT2G05330,
AT1G43770, AT1G50880, MTK, AT5G20440, SPT42, ATB' ALPHA, AT2G42100, GAMT2, KCS17, SCRL4, AT5G44520, AT1G75070, AT5G60330, NIG, AT5G47710, ASG5, AT1G76110, RER1B, HA1, AFB4, OGG1, WOL, AT4G24590, AT5G27220, SOS3,
AT5G13140, AT5G33806, AT1G50680, AT2G07170, AT2G29670, 4CL8, AT2G02590, AT1G29640, AT3G23040, AT1G17744, AT5G59770, PRMT4A, AT2G21440, IRT1, MYB112, AT5G44286, ABI1, AT4G19400, AT2G46000, CAM4, RP1, AT3G16590, RABA1i, AT2G46170, AT1G27100,
AT2G18850, AGD1, SESA2, RABA1c, SAC8, AT5G40150, AT2G14846, ddf2, WRKY3, TOPII, AT1G44130, ATCTH, DWA1, MEE11, TUBG1, AT5G62900, AT3G25680, AT5G48020, AT3G62200, FADA, AT5G58020, KIS, AT4G10910, AT1G13520, AT3G27110,
AT3G26800, AT3G29636, AT1G55210, AT3G42870, AT3G25430, AT1G06090, AT3G02160, AT1G11780, AT5G20790, ASE1, AT5G18750, AT3G24830, WPP1, IQD6, ACS6, AT2G36950, AT5G45280, RAPTOR1, AT2G42300, MAF1, AT5G44440, LACS6, SHP2, AT1G76870, AT4G36945,
EIF4B2, AT1G56210, MYB13, NIT3, WDL1, ABAP1, AT2G25697, AT1G31772, AT3G01435, AT5G09540, AT3G09000, AT3G12460, AT1G63420, AT1G65200, SFP1, AT5G58210, AT5G10946, AT1G47915, AT2G41120, FUT11, AT3G59510, AT5G17630, AT2G24330, RPL12-B, AT5G48700,
AT1G30750, AT3G28720, AT4G09340, CRF11, AT5G57100, ATS2, AT5G42050, AT1G11540, AT2G20010, CYCP1;1, AT2G23985, AT3G50990, HPT1, AT3G24508, LOG6, NUB, AT3G49040, AT3G05937, AT2G03290, MYB77, AT2G14860, ABCI10, AT1G66640, AT2G38690, AT5G18661,
AT1G25480, DL1D, FOLB1, LDOX, ELM1, AT1G29120, MAF4, KAC1, AT5G42957, AT3G27880, AT3G33187, MGT4, NEET, UEV1D-4, AT4G04320, AT5G37440, AT1G66540, AT3G29060, TOP1BETA, RWA3, AT1G27090, AFH14, AT1G60740, DAR4, AT4G10290,
AT1G71940, AT1G70220, AT5G67050, NPSN11, THO1, AT3G53140, CYP77A9, RPN1A, GLYR1, AT4G22320, AT1G51580, LHCB3, AUG2, AT2G29910, CEF, AT3G06600, AT1G29080, U4.2, TAR2, AT4G24820, AT5G17590, AT3G22980, AT4G03566, ZAT, AT5G44065,
WRKY10, RABA2D, AT4G39360, AT5G61590, AT3G04170, SERAT2;1, AT3G62560, MIR169l, AT1G50690, AT3G17712, AT1G36020, AT3G13700, ROPGEF13, AT4G31196, AT3G13686, AT4G36120, AT2G47020, AUG7, AT1G55790, AT1G60890, AT3G13000, CRR7, AT1G60610, TPX2, AT5G60160,
AT2G02510, AT5G26848, AT5G25840, APD2, ENODL4, MOS2, AT3G42630, EMB2729, AT3G57830, emb2394, SSN2, SQN, AT5G19880, NIP2, HSD2, AT1G50410, ATLP-1, STOP1, AT1G47480, CRK1, AT1G51030, RMF, MIR319b, AT3G08930, AT1G67760,
AT2G05250, GRF2, AT5G60940, ROP9, AT1G51200, AT1G30820, AT3G49160, GH9B17, AT5G17795, AT4G01925, ERDL6, AT3G44783, AT3G09140, AT4G27390, LCR29, VIM5, AT4G15040, AT2G25964, FLA16, AT3G22080, AT5G06270, TRM7, AT5G17090, ABCB16, AT1G58110,
AT2G21930, PGSIP1, NTRA, AT2G08986, AT5G22270, NodGS, IQD24, AT4G13970, AT5G58370, CIPK5, CLPP3, AT5G67245, AT5G64343, XTH10, AT3G54630, GATA1, AT3G10190, AT5G45740, AT3G50620, P58IPK, FTSH1, GER1, AT1G70450, CPK27, PMR5,
AT1G23500, AT2G27240, AT4G10140, AT4G17260, AT5G50915, SCAMP4, CYP710A2, RLP16, GEX2, AT5G37650, AT5G35370, AT5G42640, AT5G37010, XTH16, AT3G49310, AT4G15820, LCR8, AT1G58070, PIF4, GA2OX6, LHCB2.2, AT4G32530, SYP71, LCR12, AT1G66530,
AT2G10608, AT2G37420, AT5G02370, AT3G57320, AT5G39520, IAA9, PIP2E, AT5G53910, AT4G18810, AT2G18670, AT2G36860, CYP71B20, BIO1, OFP8, AT4G37880, GLR3.4, RGP2, AT5G35405, AT4G08190, AT3G29000, AT5G51190, UBP18, DFL1, VPS46.2, AT3G57070,
AT3G62630, CPK5, AT4G36791, AT3G61610, SWI3C, AT5G16120, AT4G00755, AT5G60170, AT1G48550, AT5G06180, AT1G26235, PDCB1, AT4G34760, ACA10, LBD27, AT5G09850, AT3G47140, AT3G17780, AT3G25610, AT1G02620, KNAT4, AT1G18470, AT1G10490, AT5G09463, 4CL3,
AT5G35200, CYP86A4, LCR56, PHS1, AT3G21980, SAC51, AT4G33920, AT4G08230, AT1G17430, AT2G23093, AT5G39120, AT5G20400, AT1G49560, AT1G22460, AT3G04850, AT5G55560, iqd17, AT1G65500, SSP4b, AT2G39300, MES16, XLG3, AT3G44830, ENODL6, ATGA2OX3,
MIR162a, SPL5, AT1G60505, AT5G42720, AT1G04890, HON5, ELP6, AT5G66420, AT5G48655, E13L3, AT1G02650, AT3G27990, AT3G24790, AT5G22170, AT2G11271, AT3G45320, AT5G01460, RALFL22, AT1G05562, AT2G21840, AT1G47765, AT2G33793, MAP65-1, AT5G53420, AT2G23680,
PP2-B13, Hsp81.4, BRC1, AT1G74820, AT1G73325, ZFP7, AT1G70900, AT1G18830, AT2G36560, AT2G39410, LSD1, RR3, AT2G16890, PRSL1, GALK, AT2G28400, AT1G59535, MAP70-1, AT4G33040, FRS2, AT5G47980, AT3G15548, AT1G01355, EXT6, AT2G15610,
LURE1.1, AT5G49140, AT4G17790, COR47, AT3G11350, AT1G53285, LBD35, CNGC6, AT2G43018, SNOR30, bZIP70, AT1G56290, AT3G05250, AT5G09345, INV-E, AT1G26620, TOR, AT1G48190, AT5G35090, AT4G32460, HCF164, TET14, AT2G28580, CIPK8, LAC2,
AT5G19172, A/N-InvB, ATX2, AT1G17860, AT2G18810, AT3G52920, AT3G61118, HB5, AT2G14290, AT5G22600, AT3G17770, AT1G66045, BUB3.1, AT4G04200, MDH, LOH2, AT1G34392, AT1G68670, AT1G77700, AT5G35375, AT2G05310, AT3G44590, G2484-1, CYP91A2, AT3G27240,
AT1G54385, AT4G07380, AT1G04910, CYC1BAT, AFB2, AT1G56415, SAP7, CYCB2;1, AT5G25050, AT4G02530, AT5G40450, AT5G44260, PTAC13, AT2G19880, MGH3, AT1G55700, PTAC5, AT3G01810, sks7, AT2G24030, AT3G32040, AT5G46070, AT5G44283, AT2G04480, CSN5B,
AT5G41630, AT1G16870, AT4G01671, MYC3, AT2G04700, RUL1, AT2G16340, HSBP, AT3G61826, NET3C, AILP1, AT1G57720, AT1G49260, RCY1, ABCF5, AT1G23000, AT5G17340, HTA10, AT3G32980, PIP5K9, AT5G06450, RAD9, AT1G07580, CYP71A15, AT1G75370,
AT2G34350, IGMT2, SGF29b, SRFR1, AT5G19430, AT1G65920, AT1G20691, PAO2, AT4G31290, LTP6, ALD1, TRM33, AT3G24513, CCR3, AT1G43910, PIP2A, AT1G05380, AT3G19690, AT2G04360, AT4G24060, APRR4, AT1G09440, AT2G32030, AT1G11740, AT5G55856,
PUM15, GSH1, IMPA-4, AT1G55280, MPB2C, HB-2, ATG8B, AT2G04220, AT3G01316, AT5G20740, AT2G16040, EXPB1, MIR172c, AT5G10695, AT3G49710, AT5G54050, Hop3, FTSH8, TUA2, CP1, AT2G15555, AT5G58900, AT3G54800, RFR1, AT1G66900,
SCRL6, AT4G37175, UBC3, RECQ4A, AT1G28375, G18F, AT4G08691, AT1G51840, AT1G49420, CLO4, ALP, ARLA1A, AT1G05170, TIP2;2, AT3G07890, AT2G32160, AT3G27250, AT3G17740, AT5G18610, GLX2-5, AT3G26747, EXO70H5, MAPKKK5, ATTPS6, BRIZ1,
AT1G61890, MEF19, AT5G04380, FLP, ETFBETA, AT5G49448, HMA5, AT2G39850, AT1G50325, VPS35C, AT5G51630, AT1G62780, hemb2, AT3G10195, AT3G09735, IPT9, AT5G35930, AT5G41970, MAC3B, AT5G27330, AT5G49120, AT1G11608, AT1G09060, AT5G40545, FUS9,
AT5G37940, AT3G05170, AT3G20590, UNE12, AT5G60240, VPS24.2, AT5G42530, AT1G23890, WRKY45, AT1G68390, NRPE7, AT3G25590, iqd9, NRT1.5, AT4G07515, AT5G39895, AT5G27340, UMAMIT41, AT4G01090, AT1G53050, LCR37, AT3G20380, AT4G18250, 3xHMG-box2, AT3G28510,
HRS1, ASG1, AT5G22860, AT4G01990, FLP1, AT1G09470, AT1G14730, AT4G24200, AT5G57080, LRL3, AT5G46325, AT1G70518, AT5G02940, AT2G03350, RTNLB13, AT2G44130, NPQ6, OSB3, AT2G46550, AT1G58060, AT2G01410, AT5G22355, GC6, AT5G25490, WIH1,
LAG1, AT5G37560, SMC5, PAD3, SK20, AT2G03390, XT2, CLPP6, AT3G28370, AT5G37000, GLP7, GTR2, CRP4, ATBRXL2, AT5G16030, AT2G30620, PFK6, AT5G28720, AGL16, MTO1, AT5G42740, GONST1, AT4G30770, AT1G77580, AT1G54860,
TPS3, WRNEXO, AT5G59360, AT5G66535, AT1G24130, GAE2, CYP94D2, GSTU20, CYP96A5, AT1G17200, GLP10, AT2G39950, AT2G16835, AT2G18940, AT5G57510, scpl39, AT5G43040, AT5G60930, TTN7, AT5G28491, ROP2, AT3G11320, AT2G36110, AT5G67000, TSB1,
AT2G23090, EXPA18, AT5G38340, AT1G61620, AT5G10210, AT2G17650, SPH1, AT5G51845, AT5G51105, AT4G19670, FYPP1, AT2G13690, AT5G24040, AT4G13550, AT2G22230, VCL1, NRAMP5, AT5G26840, PYE, AT4G11230, AT4G17240, AT5G25420, AT5G61510, GSTU26, ALN,
RIE1, AT4G37190, AT3G05110, AT4G10030, AT3G50570, CYP96A4, AT4G34920, AT5G45640, AT2G05914, RPAC43, AT2G12875, AT1G18415, AT4G39760, AT5G22780, AT1G75160, AT2G16005, NOGC1, AT1G55240, AT1G05090, PP2-B14, AT3G52605, AT1G49200, RR19, RAT5, VPS2.2,
AT4G09100, BEE3, AT4G31530, GA1, PDF1A, AT4G36130, AT3G29635, WPP2, AT3G14530, TET5, RTFL14, AT1G31920, GLK2, AT5G63620, AT4G16695, AT3G29310, AT3G19910, AT1G64920, AT5G23212, AT5G38610, AT3G44700, AT5G41300, AT1G30700, AMT1;2, AT2G17787,
AT4G38650, AT4G11400, AT1G62290, AT3G59340, AT1G60760, KDR, Cpn60beta4, PLE, AT1G66450, EIF4E, AT1G50970, OFP15, ARAC5, AT5G52720, AT3G21960, AGL61, AT4G09060, AT2G12945, LCR1, FBA6, AT1G55690, AAH, ABCG18, AT1G72645, GATA7,
ABF2, AT5G35580, AT4G13370, AT3G61500, GH9C2, AT1G35340, AT3G22800, AT1G48100, EMB2745, AT1G31520, DGR2, AT2G44290, AT3G15530, ILL6, AT5G27140, AT5G46060, ZF14, AT1G32570, AT5G04347, ZFN1, SWEETIE, LCR42, GRP9, SMC2, AT1G52450,
REV3, RR17, AT3G54570, AT3G25960, AT4G21170, ABCC13, AT5G12420, AT1G28190, AT5G38840, AT2G14000, HSFA8, AT3G61200, AT2G31345, DR4, PIL5, AT1G52320, AT5G12150, AT4G20190, ICK3, ESE2, AT5G47160, AT5G35940, TT16, AT4G07950, AT1G29530,
AT1G02740, AT1G04790, AT3G03510, AT1G31130, SOS2, AT5G10950, MKK10, NAC13, AT5G56530, HSFA2, AT1G11860, AT3G48900, AGL31, OPS, AT5G57120, MEE47, AT4G27450, AT5G24200, CYP81D2, AT4G38200, AT3G27835, AT2G38780, GTB1, AT1G35183, CID8,
CPD, AT2G23820, AT5G42330, AT1G69400, AT3G24506, GALS1, AT1G29540, MAF3, AT4G28480, AT2G04860, AT5G35430, VIN3, BRM, AT1G50920, AT5G54569, CPK22, AT4G36510, AT3G49650, AT5G25800, PROPEP3, AT4G18650, AT2G03700, AT3G27640, AT1G59675, MKK9,
ROC4, ENOC, SERPIN1, AT1G65850, AT3G08943, AT4G29570, HIS1-3, AT2G10921, ROC1, HON4, MIR866, ckl12, UGT71B6, ABCG24, AT1G79190, AT3G24200, AT5G15610, RGL1, AT2G31620, AT5G24240, CYP82C2, AT5G59210, TPS10, AT1G20735, AT1G09650,
AT2G05600, AT1G09625, AT3G32940, AT3G19940, TSC10B, AT4G37110, AT1G48900, AT2G05812, NRPE3B, AT1G77280, AT5G01250, AT5G28463, AT3G46901, AT1G30870, AT5G38930, AT4G29550, AT2G11010, OBP4, RHS17, AT5G41390, AT3G63003, AT1G03810, AT3G07030, AT5G41890, AT3G43583,
LCR38, SRS8, KAS III, AT5G52140, CLE18, AT2G03280, AT5G48570, AT3G51950, FAAH, AT3G42800, UGT76B1, AT1G51320, AT3G29070, AT4G20310, GSTU23, AT1G33055, MYB29, PFD5, AT2G03410, ADNT1, RALF1, GAMMA-ADAPTIN 1, AT4G02030, CKX7, GLIP1,
AT2G26120, WRKY41, CML43, AT2G03690, AT1G57670, ABCG19, AT1G47780, TBL41, AT3G19240, IQD26, SKP2A, AT5G48460, AT3G45310, AT2G40745, AT3G22090, AT2G22610, AT2G34020, SHV2, AT1G53035, AT1G24480, AT1G47830, AT3G61660, ARA-2, TPD1, AT2G28870,
PLDEPSILON, TPS12, AT4G10810, RSH3, AT3G44713, IRT2, SHOC1, AGO5, AT4G08240, AT1G76705, LCR47, AT5G64342, IQD16, AT5G21130, AT2G04500, ECA2, RBL1, ECT1, EIF2, AT2G20030, AT4G11770, AT3G58110, EMB1075, AT4G08555, CAND1,
AT5G46770, DiT2.2, PLL4, AT4G20930, ALY4, VHA-A2, MYB12, MYB78, AT2G42660, EMB3131, AT3G47680, UMAMIT2, LRR XI-23, FIP37, AT4G14104, AT2G15690, scpl31, AT1G68185, AT3G12620, AT5G12920, AT3G22560, AT4G28397, AT2G19410, AT3G30456, AT2G04790,
AT1G34575, bZIP42, AT3G12050, SPL9, AT3G27950, AT3G11000, AT1G27120, RAN4, PEN1, RGXT2, AT5G45240, AT2G41130, DPBF2, AT2G01010, AT3G30820, Phox1, AT3G15470, AT5G67350, AT1G01310, AT4G23840, AT1G58420, AT2G24285, AT5G49152, CYP718, AT1G61460,
AT4G29548, ARK3, APK, AT3G23190, AT4G12405, AT4G29780, AT1G14640, AT3G27630, AT1G33530, AT4G24973, AHG1, DIT2.1, AT4G08380, SIP1;2, AT1G21930, AT2G43340, DEK1, AT4G31680, AT2G20070, AT3G47295, AT5G14500, AT5G53790, GPX8, CYP706A7, GSA1,
AT3G48209, ATPXG2, EMB2765, AT5G47250, AT5G61170, AGD4, AT1G60730, TUB2, AT2G32415, AT4G18570, APK1A, AT4G35720, EMB2656, LCR81, AT5G36000, RECQ4B, AT3G06610, AT5G03810, AT1G34570, AT5G41120, AT5G09755, AT4G23670, AT5G19090, AT1G47920, AT1G53635,
BRG1, bZIP1, AT5G38910, SPR1, MYB96, AT4G37210, FLA21, AT5G01860, AT2G15560, AT3G29305, AT3G55820, AT5G12220, AT5G25820, CRCK2, TRM11, AT3G09280, AT5G12930, AT3G61320, CYP78A9, AT3G15536, AT1G80360, MBF1B, AT2G03430, emb1273, AT5G10560,
SINAT2, AT4G04190, AT4G02480, AT4G25390, AT4G16100, PERK4, AT5G13770, AT3G46110, PFN2, GEK1, SKS6, AT2G26520, AT3G60850, AT5G44820, PI-4KBETA1, AT3G59080, AT1G48010, AT5G57785, AT4G10450, AT5G04520, AGO2, SK4, AT1G26680, EML2, AT2G38995,
iqd8, AT4G19950, AT2G24970, AT3G28940, AT2G30460, BT1, AT4G10630, ATK2, APS2, SUVH2, ERD2, AT5G52760, AT4G28706, TIC, AT5G45850, LTPG1, DSEL, AT5G63087, TPR9, AT1G61170, BSL1, IAA16, AT5G55960, AT3G24120, ERH3,
AT1G22030, ABIL2, emb1129, STE1, AT5G60142, AT3G15550, AT4G08170, AT3G29075, AT4G22900, AT5G37980, EDA9, AT1G24610, AT4G06688, RGTB1, AT5G66270, HYH, TPPH, AT4G13070, AT5G56260, LEC1, AT3G57310, AT2G16015, LCR23, CYCA1;1, MRN1,
MYB83, ZDS, AT4G10507, AT2G22600, AT4G08455, AT4G13360, HAK5, AT5G46840, AT3G54790, MAG2, HIRA, NHD2, AT3G50910, AT3G59350, HDG3, AT1G14940, SKD1, AT3G17350, AT3G22530, AT3G06340, AT3G13130, EXPA15, AT1G16850, UGT72E3, AT3G23850,
AT1G05020, AT5G27770, AT3G44718, ACR11, NCLPP7, AT4G12650, IAA31, AT5G09760, PHB6, EXPA11, AT1G70880, AT4G03090, nPAP, AT4G32000, PnsL4, AT2G18560, WOX8, VIM4, KUP6, AT1G49960, AT1G20060, AT1G30780, NAKR3, AT5G38590, AT3G25080,
AT2G19850, PDE135, AT3G61310, HY2, RALFL34, AT1G49350, AT1G49330, BLH6, AT3G16530, AT4G08025, AT1G54880, AT5G44290, AT2G06020, AT3G59450, AT2G05635, LSH3, AT2G27180, AT2G44581, AT4G24610, AT5G25790, AT4G25690, ATSERAT3;1, AT4G14105, AT1G48095, AT3G03580,
AT3G47250, AT5G20390, AT5G61445, ZIP5, AT4G31520, AT4G36820, AT5G50840, PRT1, APT3, AT3G13160, VPS26A, ATCSA-1, AT4G01897, AT3G26760, AT3G49230, AT3G28990, SFR6, MOS1, ANX2, AT5G23250, WIT2, RANGAP1, BAP1, AT1G06640, AT3G01710,
AT4G27660, AT2G03040, AT4G09520, AT1G48195, AT5G06210, CYP76C1, AT4G36960, AT1G63840, AT5G02690, CKB2, FBW2, AT3G53770, AT3G27329, BAM1, AT1G01830, DL1, AT3G13370, AT5G37790, MIR868, AT2G01600, RR22, AT1G20065, EDA32, AT4G16195, AUG3,
RAB1C, AT2G35250, AT2G46780, AT3G45210, AT4G14370, AT5G20885, AT4G00880, AT5G40981, AT5G37474, AT1G69060, MRU1, AT4G12060, AT3G20155, GCP4, AT3G30390, AT1G61475, AT3G59540, COBL10, AT3G10200, AT3G19508, AT1G51310, NAS4, CYP702A2, AP4.3A, AT2G29060,
MIR167c, AT2G47540, CTF2B, MYB80, AT5G07330, AT5G62550, AT2G47640, AT2G40720, AT5G40860, AT2G24670, AT5G28960, AT1G53430, AT3G44150, PUP4, AT1G16500, Cand2, AT5G13830, SMP2, EXO70A1, AT2G19870, AT3G12440, KEA5, AT2G07042, JAZ3, MYB6,
AT4G05060, GRP18, AT5G27430, RLP42, AT1G56680, AT5G38240, AT3G15380, AT5G60250, WIP3, AT5G03850, AT5G26290, AT5G41400, CRY3, AT5G50420, AT5G18090, MSL10, SUN2, AT3G43660, AT5G35610, AT4G15060, AT1G49000, AT2G19220, RLK1, SKIP2, AT4G04460,
AT3G15890, ICR1, AT2G42290, AT5G33390, GLOX1, TSF, LCR51, AT5G44860, EIF4B1, AT5G40790, FEZ, LTI65, AT3G18770, GMD1, AT2G38695, SEH, AT3G52700, AT5G27495, HCS1, AT4G17245, AT3G18330, IKU1, AT3G26750, NF-YC4, AT4G11310,
AT1G43690, AT5G47229, AT1G14810, IMPA-7, AT3G25840, AT3G15480, IDN2, AT4G19190, AT5G42223, AT5G35170, AT4G36420, SPA4, AT3G28925, GRF9, AT4G15810, AT5G24210, SPPL1, AT4G02880, AT4G08176, AT3G48970, ABCC12, AT3G44160, AT1G73610, VPS11, AT3G23160,
AT2G24530, AT3G44580, AT2G01023, ALPHA-VPE, AT5G57410, SC3, PDX2, AT4G03728, DML2, AT5G65207, MYB39, SAR1B, AT4G13220, AGL62, ICL, AT1G67480, ERD4, AT1G48560, AT5G09460, AT2G14045, AT2G38630, AT4G10150, ROT4, AT3G28520, AT4G37520,
AT4G29640, AT2G18600, TTN5, AT2G04034, AT3G15710, MEA, EXPA9, STN7, PRB1, AT1G14960, WR3, AT4G09530, FACT, LBD10, AT5G55440, AT5G03180, ALDH11A3, WRKY46, AT5G16700, GAUT13, AT3G10820, AT3G18700, AT5G11820, AT1G57830, DMC1,
AT1G36100, AT1G07135, AT4G36750, AT4G37530, ZCF125, MAP65-9, AT2G27390, HOG1, AT5G49690, RHA3B, AT3G01313, AT5G43930, GTR1, AT3G59940, NEK3, AT3G01516, AT2G30120, AT2G31862, AT5G14130, NF-YA7, AT2G27590, AT1G27420, AT1G13370, AT3G45630, AT2G15020,
AT4G31875, AT3G63090, RABA5b, PRP40A, AT1G48610, RALFL15, AT3G17940, AT5G60150, ICME-LIKE2, OS9, AT2G23530, AGL77, AT3G07070, AT2G19290, AT3G05950, AT4G22960, PSAL, CYCH;1, AT5G02420, AT5G35530, AT4G30230, AT1G61750, LOG1, AT3G30247, AT4G20830,
AT5G20050, CSN6B, XTH28, AT5G62240, APL3, ATPMEPCRC, AT1G15385, CRF7, AT5G10160, AT2G22790, AT1G13195, AT3G28880, LCR59, AT2G46493, KCS18, AT3G54070, AT2G35260, AT3G03080, RAD51B, AT3G62060, UCC3, AT4G30910, PGSIP4, UMAMIT13, AT1G32780,
CYP702A1, AT4G04340, AT4G33985, AT1G21327, AT5G19875, AT2G17305, AT1G63295, AT5G03110, AT4G18815, AT4G22758, AT4G02871, CRK, AT4G16045, AT3G05725, PMT1, AT4G02830, AT5G58720, AT3G02250, AT4G24920, AT4G20300, AT2G02650, PAP15, AT4G29560, AT1G75230, AT4G01020,
AT5G47900, AT3G60972, AT5G38100, AT3G55490, AT1G14180, AT3G43670, EIN2, AT3G17950, AT4G39520, Haspin, AT1G51570, AT5G37530, AT3G24530, VAMP726, AT1G16520, AT4G26310, AT1G31730, AT1G48950, TPR7, ELF5A-1, AT4G30097, AT4G10890, AT3G03280, AT1G67420, ULP1D,
AT3G27473, SAG21, AT1G05440, AT5G41650, DOF4.7, AT5G61140, AT2G37750, AT1G80500, AT1G02750, AT1G51870, SCRL22, AT5G42460, LAX3, AT3G07510, AT4G13885, AT1G04040, AT5G48750, OFP18, AT2G30820, AT5G22520, AT3G55810, AT5G28500, AT5G63170, AT3G62907, AT4G33400,
AT5G62400, TAF11b, RAP2.9, AT1G79210, AT2G20635, AT1G06440, AT5G05365, AT4G18320, AT2G13665, AT1G17340, Hop1, ATN1, UBP23, UVH3, AT2G32730, CBL2, TBL4, DCL4, AT5G38180, scpl40, AT2G36550, AT3G49910, AT1G26390, AT3G16080, AT2G30600,
AT5G46230, AT1G21864, AT2G25370, GRP-3, AT1G54820, AT4G02555, AT5G64341, AT3G23530, SAP10, AT3G25480, UBA 2, MOR1, AT4G33110, WRKY9, TOR1, CYT1, CPK13, AT1G54445, AT1G54320, AT3G52570, AT3G56570, AT3G55060, AT2G17300, MIR447b, AT2G39000,
KRP2, FRA1, SETH3, SAL2, AT1G19880, AT3G01260, AT5G50423, WRKY70, AGD5, NMT1, AT5G44720, AT3G07900, POK2, AT1G70080, AT5G11412, AT4G18380

Family: CPP
Product: TESMIN/TSO1-like CXC 2
GEO sample: GSM1925276
